# HOXB4 (homeobox B4)

Organism: Homo sapiens
Source: ChEA3 tissue library, liver
Content: genes co-expressed with the factor in samples of this tissue

Co-expressed genes (300):
HOXB3, HOXB7, HOXA7, SMURF2, CEP170, HOXB6, HOXB2, RIC1, HOXA6, SNAPC1, HOXB8, FRMD5, CSNK1A1, HOXA9, GLCE, STX6, TMEM158, VEGFC, LOXL2, AKT3, HOXA5, KIAA1549L, AFAP1, NXPE3, LPCAT2,
TNFRSF10D, GPR176, LAMA4, SEPTIN2, CAVIN1, SACS, TRIOBP, MYO5A, BDNF, P3H3, HOXB5, NRP1, GNB4, LRRC8C, ADAMTSL1, CSNK2A1, NAV1, FZD6, TMEM231, BLID, RP11-382A20.3, DRAM1, TMF1, BCAT1, HOXA10,
BICD1, LRRC37A17P, TRPC4, MTHFD1L, ZMYM4, ZFP90, EDIL3, CRIM1, TTBK2, NALCN, SASH1, FAM171B, CSNK1G1, ARHGEF25, HRH1, DHX57, VIM, CDCP1, ULBP1, CLIC4, EPHB2, CTTNBP2NL, ITPRIPL2, CNIH3, ADAM9,
CBR3, TXNDC5, TWSG1, SSPN, ARK2N, SLC7A11, TUBA1A, H2BP2, MICB, BRD3OS, FSTL1, LARP6, LSM11, RAET1G, ARHGAP31, ARHGEF10, AC093724.2, ARSJ, AXL, POPDC1, RP11-541M12.3, ADAMTS18, ADSS2, CDYL2, PRKG1,
LBX1, LUZP1, BDKRB1, HAUS2, ZCCHC18, FBXW8, NXN, EPB41L3, TCTN2, LINC03124, EEF1A1, DCHS1, SELENON, GPR161, RP11-266K4.1, OXCT1, RAX, XXYLT1, KLHL42, PLCB4, TMEM52B, INSYN2B, ZEB1, NES, APLN,
DDR2, FKBP14, RAB40A, PPP1R9B, HOXA4, ABL2, BCR, DSTYK, BTBD1, MMRN1, PRDM8, DNAJC18, LRRC49, ZDHHC20, ADGRB2, TMEM35A, FRMD6, DDN, FOXD1, WRN, CAV1, STXBP5, CACNA1C, PRICKLE1, CRYBG3,
SLFN12, DZIP1, SVIL2P, ATP7A, SLFN11, PPM1F, FAM53C, JCAD, FGF7, FAR2, RGS20, SLC6A6, TUBB6, TTLL1, ATL3, SNTB2, SNRK, DOCK1, RP11-57K17.1, SAP30, SPTLC1, AKAP12, ZNF845, AP2B1, RPL23AP81,
RAI14, EFEMP1, CSPG4P11, SRPX2, GALNT7, SYT11, FGD5, HOXA1, TMEM44, NKX6-1, FBXL13, RPL7L1, NLGN2, PROCR, SNX25, MYOF, SVIL, UNC119B, POLR3D, MICAL2, VWF, SLC9C2, SHQ1, SLC71A2, TP53BP1,
DESI2, HOXD8, ULBP2, BNC2, CACNA2D1, HOXA11, OR7E13P, PTPN14, BMS1, L3MBTL3, RP11-331F4.4, RAB23, C1QTNF9B, ZNF322, TAOK1, ACVRL1, IFT38, TRIM37, GDF11, ODF2, R3HDM2P1, KIAA1614, TIE1, EPN2, PARVA,
RP11-113D6.10, ZKSCAN2, PTX3, MAP3K12, COL13A1, CCDC136, TIMP2, SPRED1, RNF2, HAPSTR1, PABPC1P4, ZNF106, MYADML2, DYRK3, AC098826.5, DNAJB13, HSD3BP5, ABC14-864958H18.2, GALNT5, RP11-322E11.6, FJX1, HHIPL1, GALNT15, ST3GAL2, PRIM2,
SRGAP2, ARHGAP22, PCDHGA1, MMRN2, UCHL1, PLEKHG4, CNTNAP1, MSRB3, CTD-2116N17.1, RP11-10K17.3, MYH9, STX2, GOLM2, SOCS5, TMSB15B, PPP1R2, IFT70B, CASP8AP2, BEND3P3, SMG1P6, FBXL19, ZNF512, EDRF1, TSHZ3, FAM216A,
PRRT3, PAMR1, BBS7, PARG, C8orf48, LRRC17, PAX9, IFNE, RP11-55J15.2, LMOD1, MED27, ZNF629, SUGT1P1, TSTD3P, UHRF2, CNRIP1, FOCAD, EPAS1, PALM2AKAP2, CCN2, SIX4, KIRREL1, RBMS2, CTD-2537I9.19, APCDD1L
